GRHL1
Homo sapiens, miEAA, miRTarBase mature

microRNAs (12):
- hsa-miR-1183
- hsa-miR-99a-5p
- hsa-miR-125a-5p
- hsa-miR-99b-5p
- hsa-miR-29a-5p
- hsa-miR-100-5p
- hsa-miR-200b-5p
- hsa-miR-192-5p
- hsa-miR-539-3p
- hsa-miR-200a-5p
- hsa-miR-1-5p
- hsa-miR-485-3p
